# P38D

Organism: Homo sapiens
Source: Harmonizome dataset Kinase Library Serine Threonine Kinome Atlas
Set type: kinase
Association: substrate-kinase associations from high-thorughput phosphoproteomics data
Measurement: protein phosphorylation by PSPA

mitogen-activated protein kinase 13. This gene encodes a member of the mitogen-activated protein (MAP) kinase family. MAP kinases act as an integration point for multiple biochemical signals, and are involved in a wide variety of cellular processes such as proliferation, differentiation, transcription regulation and development. The encoded protein is a p38 MAP kinase and is activated by proinflammatory cytokines and cellular stress. Substrates of the encoded protein include the transcription factor ATF2 and the microtubule dynamics regulator stathmin. Alternatively spliced transcript variants have been observed for this gene. [provided by RefSeq, Jul 2012] (NCBI Entrez Gene Database, 5603)

Genes (100):
- AFF1 (ALF transcription elongation factor 1)
- OSBPL5 (oxysterol binding protein like 5)
- SYNPO2L (synaptopodin 2 like)
- MAP7D3 (MAP7 domain containing 3)
- MAP7D1 (MAP7 domain containing 1)
- MYRF (myelin regulatory factor)
- TRIM11 (tripartite motif containing 11)
- EPS8L3 (EPS8 signaling adaptor L3)
- CROCC (ciliary rootlet coiled-coil, rootletin)
- PPARGC1B (PPARG coactivator 1 beta)
- POLA1 (DNA polymerase alpha 1, catalytic subunit)
- REPS2 (RALBP1 associated Eps domain containing 2)
- PML (PML nuclear body scaffold)
- KMT2B (lysine methyltransferase 2B)
- PLEKHM3 (pleckstrin homology domain containing M3)
- PELP1 (proline, glutamate and leucine rich protein 1)
- NES (nestin)
- CIC (capicua transcriptional repressor)
- EPS8 (EGFR pathway substrate 8, signaling adaptor)
- IRS2 (insulin receptor substrate 2)
- RGL3 (ral guanine nucleotide dissociation stimulator like 3)
- MTHFD1L (methylenetetrahydrofolate dehydrogenase (NADP+ dependent) 1 like)
- SNTB2 (syntrophin beta 2)
- MED14 (mediator complex subunit 14)
- ZBTB4 (zinc finger and BTB domain containing 4)
- AKT1S1 (AKT1 substrate 1)
- STAC2 (SH3 and cysteine rich domain 2)
- CCDC66 (coiled-coil domain containing 66)
- SHROOM1 (shroom family member 1)
- ADRB1 (adrenoceptor beta 1)
- HEYL (hes related family bHLH transcription factor with YRPW motif like)
- RBL2 (RB transcriptional corepressor like 2)
- SEMA4C (semaphorin 4C)
- RSBN1L (round spermatid basic protein 1 like)
- CEP170B (centrosomal protein 170B)
- PRRC2A (proline rich coiled-coil 2A)
- TRIP10 (thyroid hormone receptor interactor 10)
- MON1B (MON1 vesicular trafficking associated B)
- PHLDB1 (pleckstrin homology like domain family B member 1)
- PLEKHG3 (pleckstrin homology and RhoGEF domain containing G3)
- FOXL2 (forkhead box L2)
- ATG2A (autophagy related 2A)
- TANC1 (tetratricopeptide repeat, ankyrin repeat and coiled-coil containing 1)
- AFDN (afadin, adherens junction formation factor)
- LTBP4 (latent transforming growth factor beta binding protein 4)
- WASL (WASP like actin nucleation promoting factor)
- MTMR4 (myotubularin related protein 4)
- C2CD3 (C2 domain containing 3 centriole elongation regulator)
- SELENON (selenoprotein N)
- ZNF524 (zinc finger protein 524)
- DENND2B (DENN domain containing 2B)
- AUP1 (AUP1 lipid droplet regulating VLDL assembly factor)
- DRD4 (dopamine receptor D4)
- TMEM209 (transmembrane protein 209)
- ZNF628 (zinc finger protein 628)
- ZFPM1 (zinc finger protein, FOG family member 1)
- KLRG2 (killer cell lectin like receptor G2)
- SRCAP (Snf2 related CREBBP activator protein)
- MAP3K11 (mitogen-activated protein kinase kinase kinase 11)
- AHDC1 (AT-hook DNA binding motif containing 1)
- MECOM (MDS1 and EVI1 complex locus)
- TMEM131 (transmembrane protein 131)
- BCOR (BCL6 corepressor)
- NFATC4 (nuclear factor of activated T cells 4)
- ADCY6 (adenylate cyclase 6)
- MYO19 (myosin XIX)
- ZFHX3 (zinc finger homeobox 3)
- MINDY4 (MINDY lysine 48 deubiquitinase 4)
- SCRIB (scribble planar cell polarity protein)
- NCKAP5L (NCK associated protein 5 like)
- PLD2 (phospholipase D2)
- MAP2 (microtubule associated protein 2)
- SAMD1 (sterile alpha motif domain containing 1)
- SCARF2 (scavenger receptor class F member 2)
- ASAP1 (ArfGAP with SH3 domain, ankyrin repeat and PH domain 1)
- SRRM2 (serine/arginine repetitive matrix 2)
- TNS2 (tensin 2)
- MSL1 (MSL complex subunit 1)
- DYRK2 (dual specificity tyrosine phosphorylation regulated kinase 2)
- MUM1
- RASIP1 (Ras interacting protein 1)
- DCHS1 (dachsous cadherin-related 1)
- SCAP (SREBF chaperone)
- RETREG3 (reticulophagy regulator family member 3)
- RETREG1 (reticulophagy regulator 1)
- RAPH1 (Ras association (RalGDS/AF-6) and pleckstrin homology domains 1)
- PXN (paxillin)
- KCTD2 (potassium channel tetramerization domain containing 2)
- MCRS1 (microspherule protein 1)
- PKD2 (polycystin 2, transient receptor potential cation channel)
- HVCN1 (hydrogen voltage gated channel 1)
- PALM3 (paralemmin 3)
- CCDC88B (coiled-coil and HOOK domain protein 88B)
- GNG2 (G protein subunit gamma 2)
- LIG1 (DNA ligase 1)
- BAG3 (BAG cochaperone 3)
- KANK3 (KN motif and ankyrin repeat domains 3)
- AKAP11 (A-kinase anchoring protein 11)
- FOXO3 (forkhead box O3)
- CHD4 (chromodomain helicase DNA binding protein 4)
